GO term: DNA recombination
Species: Arabidopsis thaliana
Database: Gene Ontology annotations
Description: Any process in which a new genotype is formed by reassortment of genes resulting in gene combinations different from those that were present in the parents. In eukaryotes genetic recombination can occur by chromosome assortment, intrachromosomal recombination, or nonreciprocal interchromosomal recombination. Interchromosomal recombination occurs by crossing over. In bacteria it may occur by genetic transformation, conjugation, transduction, or F-duction.
Identifier: GO:0006310
Parent terms: is a DNA metabolic process
Child terms with annotated genes: recombinational repair (110); mitotic recombination (12); intron homing (2); somatic cell DNA recombination (10); homologous recombination (62); DNA strand invasion (4); resolution of DNA recombination intermediates (1); mitochondrion DNA recombination (3); intrachromosomal DNA recombination (2)
Aspect: biological process
Evidence codes: IBA biological aspect of ancestor; IC inferred by curator; IDA direct assay; IEA electronic annotation; IEP expression pattern; IMP mutant phenotype

Genes annotated directly (20):
- AT1G79950 (RAD3-like DNA-binding helicase protein): involved in, IMP PMID:25516598; IMP PMID:25595823
- SRS2 (P-loop containing nucleoside triphosphate hydrolases superfamily protein): acts upstream of or within, IDA PMID:19767619
- RecQl3 (DEAD/DEAH box RNA helicase family protein): involved in, IDA PMID:19755539; IEA
- AT2G26840 (MutS2): involved in, IMP PMID:28495749; IBA
- BRCC36A (Mov34/MPN/PAD-1 family protein): acts upstream of or within, IMP PMID:20817926
- EME1B (essential meiotic endonuclease 1B): acts upstream of or within, IDA PMID:19339504 | involved in, IEA
- EME1A (essential meiotic endonuclease 1A): acts upstream of or within, IDA PMID:19339504 | involved in, IEA
- RECQ4A (DNA helicase (RECQl4A)): involved in, IMP PMID:16146519; IMP PMID:18000056; IEA
- BRCA1 (breast cancer susceptibility1): acts upstream of or within, IMP PMID:20817926
- AT4G31880 (transcriptional regulator): involved in, IMP PMID:26648949
- RECQ4B (RECQ helicase L4B): acts upstream of or within, IMP PMID:18000056 | involved in, IMP PMID:18000056; IEA
- FAS1 (chromatin assembly factor-1 (FASCIATA1) (FAS1)): acts upstream of or within, IEP PMID:16980538; IMP PMID:17110925
- AT1G77600 (ARM repeat superfamily protein): involved in, IMP PMID:26648949
- AT5G47690 (binding protein): involved in, IMP PMID:26648949
- AT1G15940 (Tudor/PWWP/MBT superfamily protein): involved in, IMP PMID:26648949
- AT2G30480 (uncharacterized protein): involved in, IDA PMID:37252974
- RECQL2 (RECQ helicase L2): acts upstream of or within, IC PMID:18419780 | involved in, IEA
- AT1G80810 (Tudor/PWWP/MBT superfamily protein): involved in, IMP PMID:26648949
- FAS2 (Transducin/WD40 repeat-like superfamily protein): acts upstream of or within, IMP PMID:17110925
- PMS1 (DNA mismatch repair protein): acts upstream of or within, IMP PMID:19115045

Genes annotated directly: involved in, IBA (8):
- AT1G01880 (5'-3' exonuclease family protein)
- AT1G18090 (5'-3' exonuclease family protein)
- AT1G29630 (5'-3' exonuclease family protein)
- AT2G32000 (DNA topoisomerase, type IA, core)
- AT3G43910 (MutS2)
- AT3G48900 (single-stranded DNA endonuclease family protein)
- AT5G26680 (5'-3' exonuclease family protein)
- TOP3A (topoisomerase 3alpha)

Genes annotated directly: involved in, IEA (24):
- AT1G27880 (DEAD/DEAH box RNA helicase family protein)
- AT3G09100 (mRNA capping enzyme family protein)
- AT3G52630 (Nucleic acid-binding, OB-fold-like protein)
- LIG6 (DNA LIGASE 6)
- RAD52-1 (cobalt ion binding protein)
- RECQSIM (RECQ helicase SIM)
- RPA70D (Replication factor-A protein 1-like protein)
- KU80 (Ku80 family protein)
- ERCC1 (nucleotide repair protein)
- RECQI1 (RECQ helicase l1)
- RPA2 (replicon protein A2)
- RPA1A (replication protein A 1A)
- AT4G18590 (Nucleic acid-binding, OB-fold-like protein)
- RPA32B (Replication protein A, subunit RPA32)
- RPA70C (Replication factor-A protein 1-like protein)
- XRCC4 (DNA ligase IV-binding protein)
- AT2G30350 (Excinuclease ABC, C subunit, N-terminal)
- AT4G19130 (Replication factor-A protein 1-like protein)
- RPA70B (RPA70-kDa subunit B)
- AT1G61410 (DNA double-strand break repair and VJ recombination XRCC4)
- AT1G49250 (ATP-dependent DNA ligase)
- AT2G01440 (DEAD/DEAH box RNA helicase family protein)
- LIG1 (DNA ligase 1)
- ATLIG4 (DNA ligase IV)

Further genes annotated to more specific terms (140):
- AE7 (MIP18 family protein (DUF59))
- AHP2
- ASF1B (anti- silencing function 1b)
- ASY1 (DNA-binding HORMA family protein)
- AT1G12790 (DNA ligase-like protein)
- AT1G20720 (RAD3-like DNA-binding helicase protein)
- AT1G20750 (RAD3-like DNA-binding helicase protein)
- AT1G31760 (SWIB/MDM2 domain superfamily protein)
- AT1G52950 (Nucleic acid-binding, OB-fold-like protein)
- AT1G56310 (Polynucleotidyl transferase, ribonuclease H-like superfamily protein)
- AT1G60460 (uncharacterized protein)
- AT1G67180 (zinc finger (C3HC4-type RING finger) family protein / BRCT domain-containing protein)
- AT1G74350 (Intron maturase, type II family protein)
- AT1G78790 (centromere protein X)
- AT2G05642 (Nucleic acid-binding, OB-fold-like protein)
- AT2G33640 (DHHC-type zinc finger family protein)
- AT2G33793 (DNA ligase-like protein)
- AT2G36110 (Polynucleotidyl transferase, ribonuclease H-like superfamily protein)
- AT3G11770 (Polynucleotidyl transferase, ribonuclease H-like superfamily protein)
- AT3G12410 (Polynucleotidyl transferase, ribonuclease H-like superfamily protein)
- AT3G12430 (Polynucleotidyl transferase, ribonuclease H-like superfamily protein)
- AT3G12440 (Polynucleotidyl transferase, ribonuclease H-like superfamily protein)
- AT3G12460 (Polynucleotidyl transferase, ribonuclease H-like superfamily protein)
- AT3G12470 (Polynucleotidyl transferase, ribonuclease H-like superfamily protein)
- AT3G23255 (tRNA dimethylallyltransferase)
- AT3G32920 (P-loop containing nucleoside triphosphate hydrolases superfamily protein)
- AT3G60310 (acyl-CoA synthetase family protein)
- AT3G62320 (Polynucleotidyl transferase, ribonuclease H-like superfamily protein)
- AT4G02110 (transcription coactivator)
- AT4G05360 (Zinc knuckle (CCHC-type) family protein)
- AT4G13885 (Polynucleotidyl transferase, ribonuclease H-like superfamily protein)
- AT4G14970 (fanconi anemia group D2 protein)
- AT4G23440 (Disease resistance protein (TIR-NBS class))
- AT4G24710 (pachytene checkpoint-like protein)
- AT4G29560 (fanconi anemia group E protein FANCE protein)
- AT4G32700 (MUS308 and mammalian DNA polymerase-like protein)
- AT5G04050 (RNA-directed DNA polymerase (reverse transcriptase))
- AT5G06450 (Polynucleotidyl transferase, ribonuclease H-like superfamily protein)
- AT5G10950 (Tudor/PWWP/MBT superfamily protein)
- AT5G23610 (DYAD protein)
- AT5G24275 (En/Spm-like transposon)
- AT5G39770 (Restriction endonuclease, type II-like superfamily protein)
- AT5G48350 (Polynucleotidyl transferase, ribonuclease H-like superfamily protein)
- AT5G50340 (DNA repair protein RadA-like protein)
- AT5G50930 (Histone superfamily protein)
- AT5G56220 (P-loop containing nucleoside triphosphate hydrolases superfamily protein)
- AT5G63370 (Protein kinase superfamily protein)
- AT5G63690 (Nucleic acid-binding, OB-fold-like protein)
- AT5G65740 (zinc ion binding protein)
- ATM (Serine/Threonine-kinase ATM-like protein)
- ATMND1 (Mnd1 family protein)
- ATSPO11-1 (Spo11/DNA topoisomerase VI, subunit A protein)
- AtSPO22 (Tetratricopeptide repeat (TPR)-like superfamily protein)
- AXR1 (NAD(P)-binding Rossmann-fold superfamily protein)
- BARD1 (breast cancer associated RING 1)
- BRCA2(IV) (BREAST CANCER 2 like 2A)
- BRCA2B (BRCA2-like B)
- CDC45 (cell division cycle 45)
- CTF7 (protein CTF7)
- DMC1 (DNA repair (Rad51) family protein)
- DSS1(I) (deletion of SUV3 suppressor 1(I))
- DSS1(V) (DSS1 homolog on chromosome V)
- ELF7 (hydroxyproline-rich glycoprotein family protein)
- emb1379 (embryo defective 1379)
- EMB25 (DEAD/DEAH box helicase)
- EMB2773 (PHD finger family protein)
- FANCM (DEAD/DEAH box RNA helicase family protein)
- GMI1 (gamma-irradiation and mitomycin c induced 1)
- HEI10 (RING/U-box superfamily protein)
- HPY2 (RING/U-box superfamily protein)
- INO80 (DNA helicase INO80-like protein)
- MCM2 (minichromosome maintenance (MCM2/3/5) family protein)
- MCM3 (Minichromosome maintenance (MCM2/3/5) family protein)
- MCM4 (Minichromosome maintenance (MCM2/3/5) family protein)
- MCM5 (Minichromosome maintenance (MCM2/3/5) family protein)
- MCM6 (minichromosome maintenance (MCM2/3/5) family protein)
- MCM8 (minichromosome maintenance 8)
- MCM9 (minichromosome maintenance 9)
- MIM (P-loop containing nucleoside triphosphate hydrolases superfamily protein)
- MLH1 (MUTL-homologue 1)
- MLH3 (MUTL protein homolog 3)
- MPS1 (multipolar spindle 1)
- MRE11 (DNA repair and meiosis protein (Mre11))
- MSH1 (MUTL protein homolog 1)
- MSH2 (MUTS homolog 2)
- MSH3 (homolog of DNA mismatch repair protein MSH3)
- MSH4 (MUTS-like protein 4)
- MSH5 (MUTS-homologue 5)
- MUS81 (Restriction endonuclease, type II-like superfamily protein)
- NAP1;1 (nucleosome assembly protein1;1)
- NAP1;2 (nucleosome assembly protein 1;2)
- NAP1;3 (nucleosome assembly protein 1;3)
- NAP1;4 (nucleosome assembly protein1;4)
- NBS1 (nijmegen breakage syndrome 1)
- NRP1
- NRP2 (NAP1-related protein 2)
- PPX1 (protein phosphatase X 1)
- PPX2 (protein phosphatase X 2)
- PRD1 (putative recombination initiation defect 1)
- PRD3 (putative recombination initiation defects 3)
- PRL (Minichromosome maintenance (MCM2/3/5) family protein)
- PSF2 (PSF2)
- RAD4 (DNA repair protein Rad4 family)
- RAD5 (DNA/RNA helicase protein)
- RAD50 (DNA repair-recombination protein (RAD50))
- RAD51 (RAS associated with diabetes protein 51)
- RAD51B (DNA repair (Rad51) family protein)
- RAD51C (RAS associated with diabetes protein 51C)
- RAD51D (DNA repair RAD51-like protein)
- RAD52-2 (cobalt ion-binding protein)
- RAD54 (DNA repair/recombination protein)
- RCK (DNA helicase ROCK-N-ROLLERS)
- RECA1 (recA DNA recombination family protein)
- RECA2 (recA DNA recombination family protein)
- RECA3 (RECA homolog 3)
- REV3 (recovery protein 3)
- RFC1 (replication factor C1)
- RHL2 (Spo11/DNA topoisomerase VI, subunit A protein)
- RMI1 (recQ-mediated instability protein (DUF1767))
- SDS (Cyclin family protein)
- SGA2 (ASF1 like histone chaperone)
- SHOC1 (shortage in chiasmata 1)
- SLD5 (DNA replication protein-like protein)
- SMC5 (structural maintenance of chromosomes 5)
- SMC6A (structural maintenance of chromosomes 6A)
- SNI1 (negative regulator of systemic acquired resistance (SNI1))
- SPO11-2 (sporulation 11-2)
- SSN2 (zinc finger SWIM domain protein)
- SWI1 (SWITCH1)
- SYN2 (Rad21/Rec8-like family protein)
- SYN3 (Rad21/Rec8-like family protein)
- SYN4 (sister chromatid cohesion 1 protein 4)
- TOPII (topoisomerase II)
- TSK (tetratricopeptide repeat (TPR)-containing protein)
- UVH1 (Restriction endonuclease, type II-like superfamily protein)
- WRNEXO (Werner syndrome-like exonuclease)
- XRCC2 (homolog of X-ray repair cross complementing 2 (XRCC2))
- XRCC3 (homolog of X-ray repair cross complementing 3 (XRCC3))
- ZYP1a (Myosin heavy chain-related protein)
- ZYP1b (Myosin heavy chain-related protein)
